intracellular magnesium ion homeostasis
Dictyostelium discoideum, Gene Ontology annotations

A homeostatic process involved in the maintenance of a steady state level of magnesium ions within a cell.

Identifier: GO:0010961
Synonyms: cellular magnesium ion homeostasis
Parent terms: is a magnesium ion homeostasis; is a intracellular monoatomic cation homeostasis
Aspect: biological process
Evidence codes: IBA biological aspect of ancestor

Genes annotated directly (3):
- DDB_G0278047 (hypothetical protein): involved in, IBA
- DDB_G0291384 (hypothetical protein): involved in, IBA
- DDB_G0286043 (hypothetical protein): involved in, IBA
